Gene list: acetylcholine-gated channel complex
Species: Homo sapiens
Database: Harmonizome dataset GO Cellular Component Annotations 2023
Description: A homo- or hetero-pentameric protein complex that forms a transmembrane channel through which ions may pass in response to acetylcholine binding. (Gene Ontology, GO_0005892)
Link: http://amigo.geneontology.org/amigo/term/GO:0005892
Set type: cellular component
Association: gene-cellular component associations from curated gene annotations
Measurement: association by literature curation

Genes (14):
- CHRFAM7A (CHRNA7 (exons 5-10) and FAM7A (exons A-E) fusion)
- CHRNA1 (cholinergic receptor nicotinic alpha 1 subunit)
- CHRNA2 (cholinergic receptor nicotinic alpha 2 subunit)
- CHRNA3 (cholinergic receptor nicotinic alpha 3 subunit)
- CHRNA4 (cholinergic receptor nicotinic alpha 4 subunit)
- CHRNA5 (cholinergic receptor nicotinic alpha 5 subunit)
- CHRNA7 (cholinergic receptor nicotinic alpha 7 subunit)
- CHRNA9 (cholinergic receptor nicotinic alpha 9 subunit)
- CHRNB1 (cholinergic receptor nicotinic beta 1 subunit)
- CHRNB2 (cholinergic receptor nicotinic beta 2 subunit)
- CHRNB4 (cholinergic receptor nicotinic beta 4 subunit)
- CHRND (cholinergic receptor nicotinic delta subunit)
- CHRNE (cholinergic receptor nicotinic epsilon subunit)
- STXBP5 (syntaxin binding protein 5)
